Marshall syndrome
Homo sapiens, Orphanet rare diseases and associated genes

A malformation syndrome that is characterized by facial dysmorphism, severe hypoplasia of the nasal bones and frontal sinuses, ocular involvement, early-onset hearing loss, skeletal and anhidrotic ectodermal anomalies and short stature with spondyloepiphyseal dysplasia and early-onset osteoarthritis.

Identifier: ORPHA:560
Parent terms: is a Syndromic ectopia lentis; is a Spondyloepiphyseal dysplasia and spondyloepimetaphyseal dysplasia; is a Ectodermal dysplasia syndrome; is a Multiple congenital anomalies/dysmorphic syndrome without intellectual disability; is a Syndromic genetic cataract; is a Syndromic genetic ectopia lentis; is a Rare disease with glaucoma as a major feature; is a Type 11 collagen-related bone disorder; is a Genetic multiple congenital anomalies/dysmorphic syndrome without intellectual disability; is a Syndromic cataract

Associated genes (1):
- COL11A1 (collagen type XI alpha 1 chain): disease-causing germline mutation(s)
